Organism: Homo sapiens
Source: Comparative Toxicogenomics Database

Marker or mechanism genes (4):
- PYD3: PMID 16361227
- DPYD (dihydropyrimidine dehydrogenase): PMID 15571261, 3335642
- SU(R): PMID 16361227
- CRMP: PMID 16361227

Disease: Purine-Pyrimidine Metabolism, Inborn Errors
Identifier: MESH:D011686
